Ehlers-Danlos syndrome kyphoscoliotic type 1
Homo sapiens, Alliance of Genome Resources disease annotations

An Ehlers-Danlos syndrome that is characterized by severe muscle hypotonia at birth, generalized joint laxity, scoliosis at birth, and scleral fragility and rupture of the ocular globe and that has material basis in homozygous or compound heterozygous mutation in the gene encoding lysyl hydroxylase (PLOD1) on chromosome 1p36.

Identifier: DOID:0080734
Synonyms: cerebral gigantism nevo type; EDS6; EDS6A; EDS VI; Ehlers-Danlos syndrome, hydroxylysine-deficient; Ehlers-Danlos syndrome, kyphoscoliotic type
Parent terms: is a autosomal recessive disease; is a Ehlers-Danlos syndrome
Evidence codes: IAGP association of genotype and phenotype

Associated genes (1):
- PLOD1 (procollagen-lysine,2-oxoglutarate 5-dioxygenase 1): implicated, IAGP
